Gene list: BT-20
Species: Homo sapiens
Database: Harmonizome dataset Sanger Dependency Map Cancer Cell Line Proteomics
Description: cell line derived from Breast Carcinoma Tumour (Cell Model Passports, SIDM00893)
Link: https://cellmodelpassports.sanger.ac.uk/passports/SIDM00893
Set type: cell line
Association: gene-cell line associations by differential expression of genes across cell lines
Measurement: protein expression by mass spectrometry

Higher abundance (99):
- AP1G1 (adaptor related protein complex 1 subunit gamma 1)
- MCM3AP (minichromosome maintenance complex component 3 associated protein)
- GCSH (glycine cleavage system protein H)
- IST1 (IST1 factor associated with ESCRT-III)
- CHTF8 (chromosome transmission fidelity factor 8)
- HERC2 (HECT and RLD domain containing E3 ubiquitin protein ligase 2)
- GNAI3 (G protein subunit alpha i3)
- AGAP3 (ArfGAP with GTPase domain, ankyrin repeat and PH domain 3)
- RTN4IP1 (reticulon 4 interacting protein 1)
- FAT1 (FAT atypical cadherin 1)
- DECR2 (2,4-dienoyl-CoA reductase 2)
- BPGM (bisphosphoglycerate mutase)
- IL18R1 (interleukin 18 receptor 1)
- ALDH7A1 (aldehyde dehydrogenase 7 family member A1)
- RSRC2 (arginine and serine rich coiled-coil 2)
- RFX5 (regulatory factor X5)
- IDH1 (isocitrate dehydrogenase (NADP(+)) 1)
- TPD52L1 (TPD52 like 1)
- ANAPC1 (anaphase promoting complex subunit 1)
- MMGT1 (membrane magnesium transporter 1)
- SUMF2 (sulfatase modifying factor 2)
- NFIC (nuclear factor I C)
- ERAP2 (endoplasmic reticulum aminopeptidase 2)
- SHC1 (SHC adaptor protein 1)
- LSM14B (LSM family member 14B)
- PDSS2 (decaprenyl diphosphate synthase subunit 2)
- RAB3GAP1 (RAB3 GTPase activating protein catalytic subunit 1)
- ERC2 (ELKS/RAB6-interacting/CAST family member 2)
- AIFM1 (apoptosis inducing factor mitochondria associated 1)
- WARS2 (tryptophanyl tRNA synthetase 2, mitochondrial)
- TRMT61B (tRNA methyltransferase 61B)
- LONP2 (lon peptidase 2, peroxisomal)
- ITFG1 (integrin alpha FG-GAP repeat containing 1)
- SHMT1 (serine hydroxymethyltransferase 1)
- TDRKH (tudor and KH domain containing)
- ARFIP1 (ARF interacting protein 1)
- PLS3 (plastin 3)
- HACL1 (2-hydroxyacyl-CoA lyase 1)
- AP1B1 (adaptor related protein complex 1 subunit beta 1)
- EMC8 (ER membrane protein complex subunit 8)
- GORASP2 (golgi reassembly stacking protein 2)
- VAPA (VAMP associated protein A)
- SFXN1 (sideroflexin 1)
- SPEN (spen family transcriptional repressor)
- BAG5 (BAG cochaperone 5)
- RAP2C (RAP2C, member of RAS oncogene family)
- SORT1 (sortilin 1)
- TMEM184C (transmembrane protein 184C)
- QRSL1 (glutaminyl-tRNA amidotransferase subunit QRSL1)
- WFS1 (wolframin ER transmembrane glycoprotein)
- TM9SF2 (transmembrane 9 superfamily member 2)
- TFG (trafficking from ER to golgi regulator)
- PPIG (peptidylprolyl isomerase G)
- STIM1 (stromal interaction molecule 1)
- RAB18 (RAB18, member RAS oncogene family)
- ASS1 (argininosuccinate synthase 1)
- MCMBP (minichromosome maintenance complex binding protein)
- ENDOG (endonuclease G)
- DHRS2 (dehydrogenase/reductase 2)
- ACBD5 (acyl-CoA binding domain containing 5)
- WDHD1 (WD repeat and HMG-box DNA binding protein 1)
- ATXN7L3B (ataxin 7 like 3B)
- PDF (peptide deformylase, mitochondrial)
- ARK2N (arkadia (RNF111) N-terminal like PKA signaling regulator 2N)
- G6PD (glucose-6-phosphate dehydrogenase)
- SEC22B (SEC22 homolog B, vesicle trafficking protein)
- AKR1B1 (aldo-keto reductase family 1 member B)
- ACOX1 (acyl-CoA oxidase 1)
- AP1S1 (adaptor related protein complex 1 subunit sigma 1)
- GATB (glutamyl-tRNA amidotransferase subunit B)
- HTATSF1 (HIV-1 Tat specific factor 1)
- RNF114 (ring finger protein 114)
- PTGFRN (prostaglandin F2 receptor inhibitor)
- CEPT1 (choline/ethanolamine phosphotransferase 1)
- CLCC1 (chloride channel CLIC like 1)
- SFT2D3 (SFT2 domain containing 3)
- S100A8 (S100 calcium binding protein A8)
- ERMP1 (endoplasmic reticulum metallopeptidase 1)
- GOLPH3 (golgi phosphoprotein 3)
- FLAD1 (flavin adenine dinucleotide synthetase 1)
- TOM1 (target of myb1 membrane trafficking protein)
- ALDH16A1 (aldehyde dehydrogenase 16 family member A1)
- ACSF2 (acyl-CoA synthetase family member 2)
- MBOAT7 (membrane bound acylglycerophosphatidylinositol O-acyltransferase MBOAT7)
- GTPBP3 (GTP binding protein 3, mitochondrial)
- GSS (glutathione synthetase)
- ARL6IP5 (ARF like GTPase 6 interacting protein 5)
- SLC25A5 (solute carrier family 25 member 5)
- RFC2 (replication factor C subunit 2)
- INTS9 (integrator complex subunit 9)
- GDAP2 (ganglioside induced differentiation associated protein 2)
- DHODH (dihydroorotate dehydrogenase (quinone))
- MMS19 (MMS19 cytosolic iron-sulfur assembly component)
- REEP6 (receptor accessory protein 6)
- CYB5R1 (cytochrome b5 reductase 1)
- EMC2 (ER membrane protein complex subunit 2)
- S100A9 (S100 calcium binding protein A9)
- HSDL2 (hydroxysteroid dehydrogenase like 2)
- CAPZA1 (capping actin protein of muscle Z-line subunit alpha 1)

Lower abundance (100):
- CCDC86 (coiled-coil domain containing 86)
- HLA-H (major histocompatibility complex, class I, H (pseudogene))
- LOC105378759
- GTF2B (general transcription factor IIB)
- C11orf98 (chromosome 11 open reading frame 98)
- DNM3 (dynamin 3)
- EXOSC3 (exosome component 3)
- HSD17B4 (hydroxysteroid 17-beta dehydrogenase 4)
- VPS33B (VPS33B late endosome and lysosome associated)
- HACD3 (3-hydroxyacyl-CoA dehydratase 3)
- PDK1 (pyruvate dehydrogenase kinase 1)
- EIF2B5 (eukaryotic translation initiation factor 2B subunit epsilon)
- NISCH (nischarin)
- CEBPZOS (CEBPZ opposite strand)
- C19orf53 (chromosome 19 open reading frame 53)
- CCNT1 (cyclin T1)
- MBD1 (methyl-CpG binding domain protein 1)
- RBM19 (RNA binding motif protein 19)
- DIAPH2 (diaphanous related formin 2)
- OPLAH (5-oxoprolinase, ATP-hydrolysing)
- PIGO (phosphatidylinositol glycan anchor biosynthesis class O)
- ESF1 (ESF1 nucleolar pre-rRNA processing protein)
- IMMP2L (inner mitochondrial membrane peptidase subunit 2)
- NR3C1 (nuclear receptor subfamily 3 group C member 1)
- SMPD4 (sphingomyelin phosphodiesterase 4)
- TAF4 (TATA-box binding protein associated factor 4)
- COL4A1 (collagen type IV alpha 1 chain)
- MOCS1 (molybdenum cofactor synthesis 1)
- KDF1 (keratinocyte differentiation factor 1)
- CLSPN (claspin)
- RCN3 (reticulocalbin 3)
- LRRN4 (leucine rich repeat neuronal 4)
- CLIP2 (CAP-Gly domain containing linker protein 2)
- TIMP1 (TIMP metallopeptidase inhibitor 1)
- MTHFD1L (methylenetetrahydrofolate dehydrogenase (NADP+ dependent) 1 like)
- NMD3 (NMD3 ribosome export adaptor)
- DENND4C (DENN domain containing 4C)
- TTC33 (tetratricopeptide repeat domain 33)
- RNASEL (ribonuclease L)
- ISG20L2 (interferon stimulated exonuclease gene 20 like 2)
- ADAMTS12 (ADAM metallopeptidase with thrombospondin type 1 motif 12)
- ZNF622 (zinc finger protein 622)
- CREBZF (CREB/ATF bZIP transcription factor)
- RABEP1 (rabaptin, RAB GTPase binding effector protein 1)
- METTL14 (methyltransferase 14, N6-adenosine-methyltransferase non-catalytic subunit)
- PDCD11 (programmed cell death 11)
- GALNT7 (polypeptide N-acetylgalactosaminyltransferase 7)
- KRR1 (KRR1 small subunit processome component)
- NPM3 (nucleophosmin/nucleoplasmin 3)
- IRAK4 (interleukin 1 receptor associated kinase 4)
- MAD2L1 (mitotic arrest deficient 2 like 1)
- NOC4L (nucleolar complex associated 4 homolog)
- NNT (nicotinamide nucleotide transhydrogenase)
- PPIL1 (peptidylprolyl isomerase like 1)
- BASP1 (brain abundant membrane attached signal protein 1)
- CHD8 (chromodomain helicase DNA binding protein 8)
- POGLUT1 (protein O-glucosyltransferase 1)
- EIF4ENIF1 (eukaryotic translation initiation factor 4E nuclear import factor 1)
- ATP2B1 (ATPase plasma membrane Ca2+ transporting 1)
- GTF2A2 (general transcription factor IIA subunit 2)
- GCC2 (GRIP and coiled-coil domain containing 2)
- LDHB (lactate dehydrogenase B)
- LRIF1 (ligand dependent nuclear receptor interacting factor 1)
- NFKB2 (nuclear factor kappa B subunit 2)
- ATF2 (activating transcription factor 2)
- CMSS1 (cms1 ribosomal small subunit homolog)
- RPP30 (ribonuclease P/MRP subunit p30)
- MAP1B (microtubule associated protein 1B)
- ME2 (malic enzyme 2)
- DYNLL1 (dynein light chain LC8-type 1)
- HRCT1 (histidine rich carboxyl terminus 1)
- SNF8 (SNF8 subunit of ESCRT-II)
- RMND1 (required for meiotic nuclear division 1 homolog)
- BTNL8 (butyrophilin like 8)
- CD274 (CD274 molecule)
- RRP12 (ribosomal RNA processing 12 homolog)
- JAGN1 (jagunal vesicle mediated transporter 1)
- WRNIP1 (WRN helicase interacting protein 1)
- NDFIP1 (Nedd4 family interacting protein 1)
- SAP30BP (SAP30 binding protein)
- TIAL1 (TIA1 cytotoxic granule associated RNA binding protein like 1)
- LDAH (lipid droplet associated hydrolase)
- BMS1 (BMS1 ribosome biogenesis factor)
- GINS2 (GINS complex subunit 2)
- SYNM (synemin)
- RFTN1 (raftlin, lipid raft linker 1)
- NCBP2 (nuclear cap binding protein subunit 2)
- RPS19BP1 (ribosomal protein S19 binding protein 1)
- NOL11 (nucleolar protein 11)
- ACACA (acetyl-CoA carboxylase alpha)
- CHAF1A (chromatin assembly factor 1 subunit A)
- MTX3 (metaxin 3)
- RPP25L (ribonuclease P/MRP subunit p25 like)
- PITHD1 (PITH domain containing 1)
- TAGLN (transgelin)
- NOP9 (NOP9 nucleolar protein)
- TNFRSF10B (TNF receptor superfamily member 10b)
- XTBD1 (XRN2 binding domain containing 1)
- NDUFAF2 (NADH:ubiquinone oxidoreductase complex assembly factor 2)
- ATP6V1F (ATPase H+ transporting V1 subunit F)
